Organism: Homo sapiens
Source: miEAA, NPInter mature

microRNAs (1):
hsa-miR-106a-3p

microRNA set: RP11-645N11.2
